Disease: Hereditary Factor V Deficiency
Species: Homo sapiens
Database: DisGeNET, all sources
UMLS: C0015499
Class: Disease or Syndrome

Score 0.3 or more (1):
- F5 (coagulation factor V)

Score below 0.1, mostly text-mined (6):
F3, F10, FGA, PLG, TFPI, MMRN1
